# increased Sertoli cell phagocytosis

Organism: Mus musculus
Source: Mouse Genome Informatics, Mammalian Phenotype annotations of single-gene genotypes

enhanced phagocytic activity of testicular Sertoli cells

Genes whose perturbation gives this phenotype (4):
- Katnb1 (katanin p80 (WD40-containing) subunit B 1): Katnb1<taily>/Katnb1<taily> PMID:22654669
- Osbp2 (oxysterol binding protein 2): Osbp2<tm1Arai>/Osbp2<tm1Arai> PMID:24245814
- Rsph1 (radial spoke head 1 homolog (Chlamydomonas)): Rsph1<tm1Htan>/Rsph1<tm1Htan> PMID:18453535
- Tsga8 (testis specific gene A8): Tsga8<em1Ohbo>/Y PMID:33766931; Tsga8<em2Ohbo>/Tsga8<em2Ohbo> PMID:33766931

Identifier: MP:0009852
Parent terms: is a abnormal Sertoli cell phagocytosis
